hydrolase activity, acting on acid anhydrides, in phosphorus-containing anhydrides
Bos taurus, Gene Ontology annotations

Catalysis of the hydrolysis of any acid anhydride which contains phosphorus.

Identifier: GO:0016818
Parent terms: is a hydrolase activity, acting on acid anhydrides
Child terms with annotated genes: pyrophosphatase activity (701); cyclic-GMP-AMP hydrolase activity (2); RNA NAD+-cap (NAD+-forming) hydrolase activity (2)
Aspect: molecular function
Further genes annotated only to more specific terms: 694
Evidence codes: IBA biological aspect of ancestor; IEA electronic annotation

Genes annotated directly (1):
- FITM1 (fat storage inducing transmembrane protein 1): enables, IBA

Genes annotated directly: enables, IEA (10):
- DHX29 (DExH-box helicase 29)
- RTEL1 (regulator of telomere elongation helicase 1)
- DDX11 (DEAD/H-box helicase 11)
- ERCC2 (ERCC excision repair 2, TFIIH core complex helicase subunit)
- NUDT7 (nudix hydrolase 7)
- NUDT19 (nudix hydrolase 19)
- BLM (BLM RecQ like helicase)
- NUDT14 (nudix hydrolase 14)
- BRIP1 (BRCA1 interacting helicase 1)
- HLTF (helicase like transcription factor)
